Organism: Homo sapiens
Source: TFLink, small-scale evidence

Targets (1):
- BRCA2 (BRCA2 DNA repair associated): inferred by curator [TRRUST]; PMID 29087512, 21399666

Transcription factor: HMG20B (high mobility group 20B)
